Organism: Mus musculus
Source: Enrichr library MGI Mammalian Phenotype Level 4 2024
Set type: genes associated with a phenotype
Resource: http://www.informatics.jax.org/

Genes (21):
- Hbb (hemoglobin beta chain complex)
- Kit (Kit proto-oncogene receptor tyrosine kinase)
- Cp (ceruloplasmin)
- Dnm2 (dynamin 2)
- Cpox (coproporphyrinogen oxidase)
- Exoc6 (exocyst complex component 6)
- Prkab1 (protein kinase, AMP-activated, beta 1 non-catalytic subunit)
- Tmprss6 (transmembrane serine protease 6)
- Tal1 (T cell acute lymphocytic leukemia 1)
- Ireb2 (iron responsive element binding protein 2)
- Steap3 (STEAP family member 3)
- Slc4a1 (solute carrier family 4 (anion exchanger), member 1)
- Jak1 (Janus kinase 1)
- Tfrc (transferrin receptor)
- Spta1 (spectrin alpha, erythrocytic 1)
- Picalm (phosphatidylinositol binding clathrin assembly protein)
- Slc11a2 (solute carrier family 11 (proton-coupled divalent metal ion transporters), member 2)
- Hmox1 (heme oxygenase 1)
- Il10 (interleukin 10)
- C9orf72 (C9orf72, member of C9orf72-SMCR8 complex)
- Ank1 (ankyrin 1, erythroid)

Set: Microcytic Anemia MP:0002810
